Organism: Homo sapiens
Source: CellMarker 2.0
Tissue: Spleen
Condition: normal

Marker genes (3):
- PRF1 (perforin 1): experiment (PMID 31892341)
- GNLY (granulysin): experiment (PMID 31892341)
- GZMB (granzyme B): experiment (PMID 31892341)

Cell type: Cytotoxic T cell, Spleen
Cell Ontology: CL:0000910
Papers: scRNA-seq assessment of the human lung, spleen, and esophagus tissue stability after cold preservation. Genome biology 2020 (PMID 31892341)
